GO term: nascent polypeptide-associated complex binding
Species: Aspergillus nidulans FGSC A4
Database: Gene Ontology annotations
Description: Binding to nascent polypeptide-associated complex, a heterodimeric protein complex that can reversibly bind to ribosomes and is located in direct proximity to newly synthesized polypeptide chains as they emerge from the ribosome.
Identifier: GO:1990593
Synonyms: NAC binding; NACA binding
Parent terms: is a protein-containing complex binding
Aspect: molecular function
Evidence codes: IBA biological aspect of ancestor; IEA electronic annotation

Genes annotated directly (1):
- ANIA_10847 (uncharacterized protein): enables, IBA; IEA
